positive regulation of cytoplasmic translation (GO:2000767)
Mus musculus, miEAA, GO Annotations indirect mature

microRNAs (33):
mmu-let-7a-5p mmu-let-7b-5p mmu-let-7c-5p mmu-miR-1198-5p mmu-miR-122-5p mmu-miR-125b-5p mmu-miR-129-5p mmu-miR-136-5p mmu-miR-149-5p mmu-miR-17-5p mmu-miR-181a-5p mmu-miR-1896 mmu-miR-297a-5p mmu-miR-3064-5p mmu-miR-3074-5p mmu-miR-3085-3p mmu-miR-3087-3p mmu-miR-3108-5p mmu-miR-324-3p mmu-miR-329-3p mmu-miR-3470b mmu-miR-362-3p mmu-miR-370-3p mmu-miR-377-3p mmu-miR-383-5p
mmu-miR-465a-5p mmu-miR-465b-5p mmu-miR-465c-5p mmu-miR-615-5p mmu-miR-669a-3-3p mmu-miR-669a-3p mmu-miR-669o-3p mmu-miR-717
